Organism: Homo sapiens
Source: ChEA3 tissue library, skin
Content: genes co-expressed with the factor in samples of this tissue

Co-expressed genes (300):
RIMS4, ZIC2, LIN28B, UNC5D, NR6A1, USP44, PROKR1, GABRB3, OTX2, VRTN, CRIP3, CAMKV, RP11-554D14.2, PHC1, KIF1A, MSX2P1, ADD2, SYT6, GRID2, LIN28A, SEPHS1, YBX2, CNMD, MSH2, ARID3B,
ENTREP2, BNIP3P9, RCOR2, SLC7A3, SNRPN, PODXL, BEND4, CBX2, JPH4, CENPVL1, RP11-141O19.1, PHF21B, PHC1P1, CHST4, KCNG3, ZIC3, JPH3, KLHL23, KLHDC7A, SALL4, ZSCAN10, TERF1, LRFN2, ACVR2B, ZDHHC22,
TRIM71, PDE9A, GALNT17, ANOS1, POLR3G, RP1-302G2.5, NLGN4X, GABRA5, NMRK2, IGF2BP1, L1TD1, TAFA4, GAL3ST3, CECR2, ZDHHC19, SYT3, SINHCAF, KIF5C, PDZD4, SLC2A3, TMEM132B, C16orf96, SALL2, SCN4A, CLDN6,
CNTNAP2, NKAIN1, ALPL, UCMA, CRIPTO, N4BP3, CACNG5, DGKK, ZFP42, FGFR4, AASS, VWDE, APELA, COL26A1, NLN, LHFPL4, PSIP1, CCDC92B, LAPTM4B, STRBP, TUNAR, NIPSNAP1, CRYGEP, TMEM178B, RP5-1155K23.4,
ENHO, UNC13A, OGDHL, CHST8, GPC4, ADCYAP1R1, FAM131B, KIRREL2, EPHA8, PABPC1L2B, GLDC, SYT4, PROM1, PRSS50, SLC16A1, MSANTD3-TMEFF1, LRRN1, ANKRD18CP, ANKRD34B, NUP210, FAM163B, LL0XNC01-16G2.1, VASH2, ANKRD24, CBS,
MCRIP2P1, DNMT3B, JARID2, CD24, C19orf84, TACR3, PDYN, IGF2BP3, ADCY5, PRSS46P, PRSS44P, SMPDL3B, GRIK5, PTPN5, EPHA1, LRRC3B, TET1, ATP1A2, FZD5, SCAMP5, PALM3, IGLON5, SYT1, TMEFF1, RAB3C,
HPCAL4, SCG3, UGP2, NUDT10, KLKB1, SNAI3, LARP7, HTR7, KDR, CELSR3, C13orf42, SYNDIG1L, PROKR2, EMX1, NNAT, PRM1, IGSF21, KCNK5, MFSD6L, EIF4E1B, TSPAN33, FAM220CP, MYCLP1, CACNA2D2, FAM169A,
FIMP1, DPPA4, GH2, HTR2C, MAGEL2, FRAS1, PODXL2, ROR1, IGSF1, LY6L, ITLN2, FGFBP3, PRKCG, FREM2, IGFBP2, KDM1A, PIPOX, JADE1, RASL11B, GHRHR, SULT4A1, LPCAT1, AMBP, CACNA1I, EPHA7,
RBPMS2, TEX15, CD200, B3GNT7, JAKMIP2, CHST13, PRDM14, RP11-420K14.3, RAC3, CTD-2561J22.2, HTR1A, NFE2L3, TNNI3, PVALB, KCNH2, HCN4, CRABP1, FEZF1, PLPPR3, RND2, RAB17, PLA2G3, HRH3, IL17RD, LINGO1,
STK26, TUBB2B, SYT2, RP11-392E22.3, ATP1A3, DPYSL3, WNK3, RAB11FIP4, RNF2P1, RP11-255A11.4, SOX2, CYP2S1, GPR19, NAP1L3, DPEP3, LCK, ADGRL1, PURG, ABCC8, ADAMTS20, ADCY2, GDF3, TBX22, KCNQ2, TRIM24,
BUB1B, RIMS3, RP5-862P8.2, IQGAP2, NLGN3, RP11-284L19.1, ARHGAP19, ADRA2B, DAZL, ZNF589, UGT3A2, LARGE2, CGN, AIF1L, ZNF423, KCTD8, TCF15, PIM2, TCEAL5, LOC102724560, PPM1E, MPP2, CALB1, RP11-520B13.8, GFPT2,
ERBB2, AF165138.7, MSH6, ZMYM3, GPR20, TEK, AKAP1, TMEM82, USP9X, RP11-114H24.2, KLHL4, PRSS45P, PRSS42P, ASB12, HIC2, GPR160, GET1P1, NUP205, NASP, CLPSL2, ALPK3, CGNL1, AC124312.1, AC027612.4, CUZD1

Transcription factor: ZIC5 (Zic family zinc finger 5)
